microRNA set: METRNL
Species: Homo sapiens
Database: miEAA, NPInter mature

microRNAs (13):
hsa-miR-374a-3p, hsa-miR-374b-3p, hsa-miR-33a-3p, hsa-miR-3170, hsa-miR-369-3p, hsa-miR-644a, hsa-miR-33b-3p, hsa-miR-574-3p, hsa-miR-548c-3p, hsa-miR-1282, hsa-miR-410-3p, hsa-miR-586, hsa-miR-4310
